GO term: ABC-type putrescine transporter activity
Species: Canis lupus familiaris
Database: Gene Ontology annotations
Description: Catalysis of the reaction: putrescine(out) + ATP + H2O = putrescine(in) + ADP + phosphate + H+.
Identifier: GO:0015594
Parent terms: is a ABC-type polyamine transporter activity; is a putrescine transmembrane transporter activity
Aspect: molecular function
Evidence codes: IEA electronic annotation

Genes annotated directly (1):
- ATP13A3 (ATPase 13A3): enables, IEA
